Woronin body
Aspergillus nidulans FGSC A4, Gene Ontology annotations

Peroxisome-derived dense-core vesicle that seals septal pores upon hyphal lysis to prevent excessive cytoplasmic loss. It is specific to several genera of filamentous ascomycetes.

Identifier: GO:0140266
Parent terms: is a microbody
Aspect: cellular component
Evidence codes: ISS sequence or structural similarity

Genes annotated directly (1):
- hex1: located in, ISS PMID:10783241
